Organism: Homo sapiens
Source: Rat Genome Database disease ontology annotations
Evidence codes: IAGP association of genotype and phenotype

Genes annotated directly (1):
- YRDC (yrdC N6-threonylcarbamoyltransferase domain containing): IAGP from ClinVar; IAGP from OMIM; IAGP from ClinVar PMID:28492532

Disease: Galloway-Mowat syndrome 10
A Galloway-Mowat syndrome characterized by onset of symptoms soon after birth that has material basis in homozygous or compound heterozygous mutation in the YRDC gene on chromosome 1p34.
Identifier: DOID:0061293
Synonyms: GAMOS10; YRDC-RELATED CONDITION
Parent terms: is a autosomal recessive disease; is a Galloway-Mowat syndrome
